Ilomastat
Homo sapiens, DSigDB

Evidence: PubChem bioassay activity

Targets (3):
- AR (androgen receptor): AR Potency (uM) 23.7101 uM
- TDP1 (tyrosyl-DNA phosphodiesterase 1): Potency 22.1687 uM; Potency 31.3141 uM
- NR3C1 (nuclear receptor subfamily 3 group C member 1)
